GO term: protein phosphatase regulator activity
Species: Drosophila melanogaster
Database: Gene Ontology annotations
Description: Binds to and modulates the activity of a protein phosphatase.
Identifier: GO:0019888
Parent terms: is a phosphatase regulator activity
Child terms with annotated genes: protein phosphatase inhibitor activity (12); calcium-dependent protein serine/threonine phosphatase regulator activity (4); myosin phosphatase regulator activity (3); protein phosphatase activator activity (9)
Aspect: molecular function
Evidence codes: IBA biological aspect of ancestor; IDA direct assay; IEA electronic annotation; IMP mutant phenotype; ISS sequence or structural similarity; NAS non-traceable author statement

Genes annotated directly (11):
- Pp2A-29B (Protein phosphatase 2A at 29B): enables, IDA PMID:32966759; IBA
- tws (twins): enables, IMP PMID:7844174; IEA; ISS; IBA
- PPYR1 (Protein phosphatase Y regulator 1): enables, IDA (has input PpY-55A) PMID:16631104
- wdb (widerborst): enables, IEA
- Tap42 (Two A-associated protein of 42kDa): enables, IMP PMID:22701670; IBA
- flfl (falafel): enables, IEA
- wrd (well-rounded): enables, NAS PMID:12729918; IEA
- CG32568 (uncharacterized protein): enables, IEA
- IntS6 (Integrator 6): enables, IDA PMID:37995689
- Cnep1r2 (CTD nuclear envelope phosphatase 1 regulatory subunit 2): enables, ISS
- PPP4R2r (Protein phosphatase 4 regulatory subunit 2-related protein): enables, IEA; IBA

Genes annotated directly: enables, IBA (7):
- CG13994 (uncharacterized protein)
- CG2685 (uncharacterized protein)
- CG4733 (uncharacterized protein)
- fmt (fiery mountain)
- I-3 (Inhibitor-3)
- PPP1R15 (Protein phosphatase 1 regulatory subunit 15)
- sds22 (sds22)

Further genes annotated to more specific terms (21):
CanB, CG9578, CG6380, endos, Ptpa, I-t, Mbs, Cnep1r1, sra, NiPp1, CanB2, CG8509, I-2, CG12620, CG2104, CycG, MYPT-75D, Patj, CG4497, CG3626, CG17124
